Relations of Homo sapiens TENT5B in MSigDB transcription factor motif sets, through Pathway Commons

TENT5B has its expression controlled by BACH2; E2F1; GTF3A; JUN; NFE2; SP1; TEAD1.